Gene list: enterocyte - Small Intestine
Species: Homo sapiens
Database: Enrichr library HuBMAP ASCTplusB augmented 2022
Set type: marker genes of a cell type
Resource: https://hubmapconsortium.github.io/ccf-asct-reporter/

Genes (104):
- ABHD14B (abhydrolase domain containing 14B)
- ABHD6 (abhydrolase domain containing 6, acylglycerol lipase)
- AC007325.2
- ALDH1A1 (aldehyde dehydrogenase 1 family member A1)
- AQP3 (aquaporin 3 (Gill blood group))
- ARPC1A (actin related protein 2/3 complex subunit 1A)
- ATRN (attractin)
- AVPI1 (arginine vasopressin induced 1)
- BEST4 (bestrophin 4)
- BLVRB (biliverdin reductase B)
- BOK (BCL2 family apoptosis regulator BOK)
- CA7 (carbonic anhydrase 7)
- CACFD1 (calcium channel flower domain containing 1)
- CAMK2N1 (calcium/calmodulin dependent protein kinase II inhibitor 1)
- CAMSAP3 (calmodulin regulated spectrin associated protein family member 3)
- CD68 (CD68 molecule)
- CDK18 (cyclin dependent kinase 18)
- CEACAM18 (CEA cell adhesion molecule 18)
- CES3 (carboxylesterase 3)
- CRB3 (crumbs cell polarity complex component 3)
- CTSZ (cathepsin Z)
- DSP (desmoplakin)
- EFNA2 (ephrin A2)
- ELMO3 (engulfment and cell motility 3)
- EMILIN3 (elastin microfibril interfacer 3)
- EPCAM (epithelial cell adhesion molecule)
- ERBB2 (erb-b2 receptor tyrosine kinase 2)
- ESRRA (estrogen related receptor alpha)
- FAAH (fatty acid amide hydrolase)
- FHIP1B (FHF complex subunit HOOK interacting protein 1B)
- GLTPD2 (glycolipid transfer protein domain containing 2)
- GLYCTK (glycerate kinase)
- GPRIN2 (G protein regulated inducer of neurite outgrowth 2)
- GPT (glutamic--pyruvic transaminase)
- GRTP1 (growth hormone regulated TBC protein 1)
- HECTD3 (HECT domain E3 ubiquitin protein ligase 3)
- HEPH (hephaestin)
- HES1 (hes family bHLH transcription factor 1)
- HID1 (HID1 domain containing)
- HNF1A (HNF1 homeobox A)
- ISOC1 (isochorismatase domain containing 1)
- KLC4 (kinesin light chain 4)
- KRT19 (keratin 19)
- LLGL2 (LLGL scribble cell polarity complex component 2)
- LRRC75B (leucine rich repeat containing 75B)
- MPDU1 (mannose-P-dolichol utilization defect 1)
- MST1 (macrophage stimulating 1)
- MTARC2 (mitochondrial amidoxime reducing component 2)
- NAGS (N-acetylglutamate synthase)
- NCK2 (NCK adaptor protein 2)
- NECTIN2 (nectin cell adhesion molecule 2)
- NEURL1 (neuralized E3 ubiquitin protein ligase 1)
- NFIX (nuclear factor I X)
- NHERF4 (NHERF family PDZ scaffold protein 4)
- NR2F2 (nuclear receptor subfamily 2 group F member 2)
- PAOX (polyamine oxidase)
- PARD3 (par-3 family cell polarity regulator)
- PDGFRL (platelet derived growth factor receptor like)
- PHETA1 (PH domain containing endocytic trafficking adaptor 1)
- PLEKHG6 (pleckstrin homology and RhoGEF domain containing G6)
- PLXNB1 (plexin B1)
- POLR2H (RNA polymerase II, I and III subunit H)
- PPIC (peptidylprolyl isomerase C)
- PPIP5K1 (diphosphoinositol pentakisphosphate kinase 1)
- PRKCD (protein kinase C delta)
- PRKCZ (protein kinase C zeta)
- PRSS8 (serine protease 8)
- PTPRF (protein tyrosine phosphatase receptor type F)
- PXN (paxillin)
- RAPGEFL1 (Rap guanine nucleotide exchange factor like 1)
- RNASE1 (ribonuclease A family member 1, pancreatic)
- RND3 (Rho family GTPase 3)
- S100A14 (S100 calcium binding protein A14)
- S100A16 (S100 calcium binding protein A16)
- SACK1E (scaffolding CK1 anchoring protein E)
- SDHD (succinate dehydrogenase complex subunit D)
- SEMA4G (semaphorin 4G)
- SH3BGRL2 (SH3 domain binding glutamate rich protein like 2)
- SIPA1L3 (signal induced proliferation associated 1 like 3)
- SLC25A15 (solute carrier family 25 member 15)
- SLC52A3 (solute carrier family 52 member 3)
- SLC7A7 (solute carrier family 7 member 7)
- SLC9A3 (solute carrier family 9 member A3)
- SLX1A (structure-specific endonuclease subunit SLX1A)
- SLX1B (structure-specific endonuclease subunit SLX1B)
- SOX9 (SRY-box transcription factor 9)
- STARD10 (StAR related lipid transfer domain containing 10)
- STXBP2 (syntaxin binding protein 2)
- TAX1BP3 (Tax1 binding protein 3)
- TBX3 (T-box transcription factor 3)
- TCEA3 (transcription elongation factor A3)
- TCF7L2 (transcription factor 7 like 2)
- TFF3 (trefoil factor 3)
- TMEM132E (transmembrane protein 132E)
- TMEM150B (transmembrane protein 150B)
- TMEM198 (transmembrane protein 198)
- TMEM253 (transmembrane protein 253)
- TMEM51 (transmembrane protein 51)
- TPRN (taperin)
- TREH (trehalase)
- TRIM2 (tripartite motif containing 2)
- TSPAN8 (tetraspanin 8)
- ZNF503 (zinc finger protein 503)
- ZNF608 (zinc finger protein 608)
